# response to nickel cation

Organism: Candida dubliniensis CD36
Source: Gene Ontology annotations
Aspect: biological process
Evidence codes: IEA electronic annotation

Any process that results in a change in state or activity of a cell or an organism (in terms of movement, secretion, enzyme production, gene expression, etc.) as a result of a nickel cation stimulus.

Genes annotated directly (1):
- HIS5 (histidinol-phosphate transaminase): acts upstream of or within, IEA

Identifier: GO:0010045
Synonyms: response to nickel
Parent terms: is a response to metal ion
